Organism: Homo sapiens
Source: Gene Ontology annotations
Aspect: biological process
Evidence codes: IDA direct assay

Genes annotated directly (1):
- GATA6 (GATA binding protein 6): involved in, IDA PMID:33082341

GO term: negative regulation of sebum secreting cell proliferation
Any process that stops, prevents or reduces the frequency, rate or extent of sebum secreting cell proliferation.
Identifier: GO:1904003
Synonyms: down regulation of sebum secreting cell proliferation; down-regulation of sebum secreting cell proliferation; downregulation of sebum secreting cell proliferation
Parent terms: is a negative regulation of epithelial cell proliferation; is a regulation of sebum secreting cell proliferation
Regulates: negatively regulates sebum secreting cell proliferation
